BHY
Homo sapiens, Harmonizome dataset Klijn et al., Nat. Biotechnol., 2015 Cell Line Gene Expression Profiles

Oral squamous cell carcinoma cell line. (BRENDA Tissue and Enzyme Source Ontology, BTO_0004588)

Set type: cell line
Association: gene-cell line associations by differential expression of gene across cell lines
Measurement: gene expression by RNA-seq

High expression (703):
SLC71A1, MICALL1, POLM, C22orf23, DHCR7, F3, GLMN, PDZD2, RTCA, CARD10, RPAP2, L3MBTL1, PKP3, HRAS, BCAR3, LOC100129046, SLC30A7, HMGCS1, KCTD12, DLK2, MCTS2, BTBD8, USP35, ACER3, RBMXL1,
MICAL2, RANGAP1, TRIM6-TRIM34, FADS3, MIR23AHG, IL18BP, PLCB3, MAPKBP1, TRIM78P, TRIM5, SLC22A1, MVK, LOC730081, RPS6KA4, ALS2CL, DLG1-AS1, RNF121, RWDD3, NUDT22, MAP3K9, RSF1, SH3PXD2A, AP3S1, ID1, SH3BP1,
ARTN, INTS4, FEZ1, SFN, TRIM6, ITCH, PLCH2, ZGPAT, WDR70, PKN2, SNX7, PTDSS2, PXN-AS1, SNX33, SOX7, KCTD21-AS1, NECTIN1, CLNS1A, APLN, NADSYN1, PTRH1, CCDC18, LRRC8D, MAVS, ZNF619,
AMOTL1, PPP4R1L, RIN1, DBT, LRRC8C, NDUFC2-KCTD14, RAPSN, TINAGL1, SLC37A2, NDUFC2, RICTOR, ZNF341, SLC35A3, DR1, RIN2, ARAP1-AS2, BLCAP, PEDS1, SLC2A6, KCTD21, ARFGAP2, PPP4R4, PACSIN3, TARS1, FAM110A,
LOC100507033, CDH3, CAPN1, LOC100131262, KLF7, CDC42BPG, FLJ37201, C4orf36, SEC14L2, SASS6, GTF2B, DUSP7, DROSHA, ANO1, AJUBA, PLSCR3, ASXL1, PSMF1, SLC36A1, ANKRD10-IT1, PI4K2A, PLEKHG3, MYO1B, OTUB1, DNTTIP2,
CNN3, TMEM256-PLSCR3, ARHGEF4, ARAP1, OAS3, SIN3B, LSS, RIGI, CNOT12, VAV2, FBXO4, PRDM11, RAI14, KCNJ5-AS1, PXN, DTX2, CTTN, KLC2, TTPAL, CDC7, SLC25A24, TMEM184B, SNX15, ERAP2, CATSPER2P1,
ITGB4, ZNF133, POLE4, MCC, LOC648987, ARL2-SNX15, TMEM40, LTO1, SLC9A1, ATG12, PPP1R13L, ZFPL1, ACSS2, TLCD4-RWDD3, DDR1, EXOC6B, GNA15, ADK, ZNF337, LOC100506639, LOC100132356, PRKAA1, SART1, SLC2A4RG, SERINC2,
CARD6, SAMD9, JUNB, PACS1, TBC1D2, MNMIP1, MTSS1, SLC75A1, LDLR, COL17A1, ARHGAP23, MINK1, S100A2, NNAT, SLC2A9, LOC100506411, TLL2, PPFIA1, ENTPD3, TNIP1, DLG1, NIPBL, PROSER2, MOB3C, GPR156,
RELA, HAS3, IFFO2, MARK2, IRF1, FADD, SSH3, LOC153684, ZC3H7B, NKX3-1, SLC25A37, TRIM21, PAIP1, ZBTB35, GM2A, DSN1, PANK2, SIRPB2, LOC100129518, LOC100652925, MOB3B, ZNF22-AS1, NOSIP, BRMS1, NAA40,
LOC100132240, ATG2A, DNAAF9, MAP4K2, PCNX3, CMIP, GSDMD, DCTN1-AS1, PLCXD2, STX16, ARVCF, PPP1R14B, MYH9, KIAA1549L, ZDHHC12, DDIT4, TPX2, ZC3HAV1, CAV2, LUZP1, NSFL1C, ZNF644, COL27A1, ARFRP1, CARINH,
RASIP1, PLEKHG5, THAP12, CPLANE1, PAK1, ELMO3, HMOX2, BICD2, CAV1, MICAL3, PARP12, FOXK1, STX16-NPEPL1, GLT8D2, STON2, TTBK2, SH2D5, SLC39A13, PRECSIT, NELFB, DNAJC21, NF1, ARHGAP29, HELZ2, PEX16,
SLC8B1, LY6K, TRAF2, SIRT3, SNORD21, CSNK1E, COMMD7, TSKU, DHX35, ACCS, RNH1, HERC6, ANKRD10, FERMT1, NUMA1, SPRYD3, BAD, MYO18A, CEP170B, RAG1, LAMB3, TPD52L2, STK35, GAPDH, CEP290,
SNORA66, AFAP1L1, SUSD6, DPYD, RXRA, COL7A1, DTD1, DENND2B, PPP2R5B, MSMP, NEURL1, APOL6, UPF1, GFI1, TSSC4, GATD1, GINS1, ADRM1, GALNT18, IRF9, GPR153, DGKH, PAK6, STX5, RASSF7,
HOMER3, RAPGEF3, ATP2A2, BIK, SCYL1, ATRN, TM9SF4, MYH16, RIC8A, EMSY, ZNRD2, PTPN1, IL4R, HNRNPUL2, DRD4, EEA1, SREBF2, ZDHHC8, ZNF488, IFI27L1, HIP1R, N4BP1, CEP250, TCF7L1, RASGRF1,
CYP51A1-AS1, CDK5RAP1, TMCC3, LRRC8A, SH3TC1, IRF7, SNORD12B, CTNNAL1, ZNF707, THSD1, PICK1, IFIT2, ESRRA, MTCL2, REEP4, BTBD10, INVS, ATG16L2, BAG3, TRIM44, LRSAM1, LOC100133315, SDHA, PGP, UBTD1,
BTBD6, DPH5, NXN, ARL2, OGFR, RILPL1, RIN3, BMAL2, DAB2IP, LOC100288181, WNT9A, ZNF326, SLC25A22, GIPC1, TCOF1, RRP7BP, MON1B, RBM44, GCAT, LRTOMT, EVI5, CHID1, TRIM56, RNF19B, SEC24C,
SOX15, TCHP, PIP5KL1, MIGA2, IFITM3, SMTN, PROM2, RRP7A, SHFL, PISD, LAMA5, EFNB1, GLTP, PARP14, SCD, RNPC3, CCDC9B, SPCS2, HM13, CEL, DRAP1, NOL12, ARL13A, ZNFX1, DDA1,
SNORD125, RGP1, CD82, RAET1G, TTC7B, CDCA7L, SNORD12, NUP155, ANAPC15, MTMR12, LPAR2, COX7A1, FJX1, POFUT1, TLE1, VPS37C, FSCN1, DOCK6, KLC3, GOLGA2, ALDOC, SAV1, TNFAIP1, SORBS3, USP43,
YWHAH, TRMT13, MIR3653, PRDX5, AQP11, SRC, NUDT14, FER1L4, PROSER2-AS1, MED27, S1PR5, COL16A1, MAST4, MED22, FCHSD2, SKP2, RAB22A, JAG2, ERC1, PEAR1, CTNND1, AP5S1, RAD9A, RDH11, NAP1L4,
SLC27A4, ZDHHC5, ATF7IP, FHIP1A, TAPBPL, COPB1, ANKRD13D, LOC100506282, FAT2, AFAP1L2, LOC100506472, AAMDC, YBX3, ZFP64, ADA, RAB6A, UQCC3, LOC100132287, OLFML2A, RAB38, CCDC24, ARL4D, PDP1, JAG1, ACAT2,
ZNF408, MAN1B1, CCDC85B, SLC16A1-AS1, SQLE, DGKA, LOC100131373, MIB2, HPS6, RELT, AGL, DYSF, RIPK4, DEPP1, ALKBH3, LAMC2, TCF20, NDST1, TRIM22, EXOC3, KCTD10, FRYL, MMRN2, NDUFS6, TMX2-CTNND1,
TCP11L1, BCR, POLR2L, TRAF6, ANXA1, PDLIM1, NDFIP2, HIPK3, PJA1, ILK, BCAR1, ZNF219, MAOA, BMS1, FKBP1A, OSMR, ERAP1, GOLGA1, MMAB, MIR210HG, ZNF514, PGM2, CFAP251, UPK2, MYO10,
NUTM2A-AS1, IKBKE, PRNP, TGFA, C1RL-AS1, INPP5E, DIPK1A, ERAL1, ELL, ADISSP, FKBP1A-SDCBP2, PRRG4, PCNX1, MIR4691, WNT3, RBCK1, ZNF483, RCN3, SPINDOC, ACP7, TUBB6, SELENOO, CDC14A, RALY, CDRT4,
NET1, TVP23C-CDRT4, B4GALT5, ZBTB25, ABCD4, IER5, ZDHHC16, PFKFB2, DGKZ, SLC2A8, CAB39, PITPNM2, RAB1B, RPRD1B, UNC5B, POFUT4, PLEKHG4B, PHLDB1, GCLM, DOCK9, XRCC3, CHTF18, EGFR, IFIT3, INAVA,
B3GALT4, IFIT1, ICAM5, TLCD4, NPPA, TNFRSF25, FHIP1B, IRF3, RGS12, ALG8, ANO9, STK24, MOB2, BMP1, RPL5, CASTOR1, GSDME, NGFR, PAQR7, JMJD7-PLA2G4B, SLC15A3, CLDN1, LAMA3, ANAPC2, PSMB10,
SRGAP3, CELSR1, C10orf55, MTF2, ITGA6, NXT1, CAGE1, DNAJC5, TTI1, JMJD7, C1QTNF6, PAAF1, UBOX5, AHNAK, JAK2, TNFAIP2, DTX3L, CHRNB1, SQOR, JMJD1C-AS1, LIMK2, SFI1, SNRPB, TYSND1, PLAU,
MIR1914, DLG5, MED15, BAIAP2, DENND3, TOLLIP, DDX60, MRPL23, TRIOBP, KCTD17, SCRN2, CHRNE, UBXN1, FOXRED1, FBXL18, ABCC10, HBEGF, PPIF, APMAP, TAP2, PIGO, ROMO1, TRADD, DUSP11, INKA1,
TBC1D10A, UBAC1, KRABD3, RCE1, CLSTN1, PHRF1, STARD4, UNG, CIMAP1B, EIF3F, TIPARP-AS1, RAD1, GOLPH3, SURF2, ATG13, ERG28, CTNNBL1, DDB2, CCDC69, ISG15, FGF11, PLXNA1, PPM1J, PLEKHF1, EPS8L2,
APTX, TUT1, NCF2

Low expression (862):
LOC283038, HSDL1, MIR4741, USP50, SNAI3-AS1, DNAAF1, TCEANC, TRAPPC2L, ACSM3, TRMT10A, ZNF396, GPR35, KRCC1, FLJ37035, BCKDHA, SNORD59B, LOC100129033, SH3BGR, C18ORF21, HDHD2, IER3IP1, ZNF778, TTC13, LYSMD1, ZNF837,
PSKH1, SFT2D3, TMEM231, NOMO1, KIAA0319, TRAPPC13, ETFDH, NDUFS2, KATNAL2, SPHAR, ERI2, TRAPPC8, ANKRD44, TMEM192, ASNSD1, ZNF862, SDHAF4, HDAC4, KLHL15, SF3B1, SARNP, PKDREJ, CSDE1, HDDC2, TXNL1,
RGS11, AP4B1, SLC30A5, GSTM1, LARP7, C2orf76, USP10, HSPE1-MOB4, TCF25, ARL5A, ATP23, LOC100510710, PMVK, E2F5, FBXO36, VPS35L, LTAP1, MOB4, TBCE, RTN4RL2, RMND1, GSTM4, ACADSB, COPZ1, AP4B1-AS1,
KCTD13, CCER2, ALDH6A1, VESTAR, TIMM17A, LOC649330, MBTPS1, MAGI2, NSF, GMPR, ADCK1, RGS5, LINC00999, ZNF124, BBIP1, STARD7, MIR4263, C5, C18orf32, SCAMP5, LOC100130691, FBXO31, LOC338667, FAM53A, PLEKHA3,
PRR22, GOLM2, DESI2, ATP5F1A, C2orf69, PPM1D, COX4I1, LAMTOR3, CNST, NUP210, HAUS1, RSBN1, SUMO1, CFAP410, FBXL19-AS1, USP16, GOLPH3L, CCDC154, GBA1LP, HNRNPCL1, MYNN, DISP1, EEF1AKMT1, MBTPS2, NDUFB3,
LRRIQ3, RMC1, SLC25A41, ZNF425, ACSF3, RAB4A, BMI1, EMC8, TBL1X, MSRB2, PPIG, VPS45, ANGEL2, RABL3, SRP9, ELP2, SLC4A8, ZNF268, RNFT2, GCSHP3, ZNF24, SETD9, COMMD3-BMI1, CEP20, BCDIN3D-AS1,
LRRC37A3, ALDH9A1, TSNAX, GNRHR2, COLGALT2, LOC202181, EDEM3, EIF1AX, DECR2, COPS2, IFT88, RCHY1, APRT, FBXO24, SS18, LOC646999, NSL1, SP3, TBC1D15, UFC1, ATP6V0E2, DEPTOR, HOMEZ, ZMYND10, TADA1,
ZNF271P, IFT27, MAP1LC3B, JAKMIP3, METAP1D, LIAT1, RBBP6, GAA, BCLAF1, BCL2L15, TBR1, FUNDC1, EPC1, EIF1B-AS1, VASH2, PIK3AP1, DDC, HIPK1, ELAVL1, SLC46A3, GLB1L, SPATA17, FCER1G, C1QL3, PLEKHO1,
AMH, SLC30A3, ORC4, MIR1182, PODXL2, TMCO1, NIFK-AS1, DNAL4, PCOLCE-AS1, SETMAR, NDUFS1, LYRM9, CCDC40, C16orf95, ASB8, YBEY, XRCC5, TAF12, NDUFAB1, LYRM1, SYCP3, ASTN2, ARID3C, COX7A2, H3P6,
JADE1, SLC26A11, KCNE2, HDAC2, TLE2, CCT3, CYP4V2, SUMO1P3, SMAD2, MRPL33, CFP, PPM1L, CWC22, TSN, TBCA, ELMOD2, ITGA7, RNF157-AS1, YAE1, TLE6, HSPE1, LRRC75A, SYT11, LOC100507501, ENPP1,
LIN9, WAC-AS1, FAM174B, STAC2, BPHL, ENDOV, ZFX, PDE4A, BBOF1, FSAF1, PPP1CB, GNAZ, TPGS2, GXYLT1, PTGES3, SLC35D4, ATF1, TUBA8, DLGAP3, EFNA2, CLN3, TMEM169, DNALI1, UBXN8, SDHC,
RRN3, RRAGD, CMTM7, POU6F1, TSNAX-DISC1, CNPY2, DAP3, RPGRIP1, GLA, CERS2, SNRPE, SPA17, NARS1, SCMH1, HSD11B1L, LCT, TYW3, CYFIP2, TSLIG1, CHPT1, PEX6, CDON, GP1BA, BCAS2, PSMB4,
TMCC1-DT, ZCCHC14, PTP4A2, ZDHHC7, CCNT2-AS1, APC2, PRPF40A, ALG6, MMAA, UQCC2, ATP5MC2, ARSG, ZSCAN30, LOC399491, MRPL47, RNF157, PGRMC2, PRKX, RPRD1A, LINC00467, CCDC59, EXD3, SIKE1, HHEX, SCP2,
XXYLT1, RXYLT1, PFDN5, SHISAL2B, TXNL4A, RAD51C, P2RX5, IDH2, TOMM20, ATP6V0E2-AS1, PLEKHG4, NIFK, PBX1, NVL, CDK18, FAM86HP, ME2, SSR2, SSB, NOP58, GTF2H5, AMD1, PEBP1, HIKESHI, GALNS,
FAIM, COX20, SEC62, M1AP, AIMP1, CWC27, LOC100506679, CDIPTOSP, SPIRE2, BCDIN3D, CUEDC2, RRP15, MAPRE3, RNF41, LOC646778, MMADHC, PECR, CUL3, GLTPD2, FAM86FP, MFSD1, BCKDHB, SYNC, MRPL54, KGD4,
INSR, TMEM232, RPH3AL, POLR3GL, MISO1, DIXDC1, CBX2, HSPA9, TFB2M, SELENOP, PSMA4, WDR45, GPBP1, NLGN3, TP53I11, FAM86C2P, IWS1, MBD5, SLC25A20, MRPL1, PLXDC1, TMEM184C, CLDND2, TMEM53, URB2,
SDAD1, CA11, UBXN4, FAM117B, NAPEPLD, PPP1R3F, NIF3L1, ZNF853, C2orf72, EPC2, TRAF5, H3C2, PLPPR3, IREB2, ERMAP, MATR3, ERCC8, CRYZL1, PTCH1, ELAC1, POGK, EPHA10, IQCN, USP8, SCN8A,
GSTM2, LSM5, SGSH, PTRH2, MT-TK, IRAK4, METTL4, FLAD1, ATP9B, MT-TR, NT5M, ABRAXAS1, KLHL8, MT-TH, CFAP97, RRAGB, ADAMTS7, DIPK1B, KIDINS220, RBBP5, SLC39A6, CISD2, OSTC, C1QL1, PIGM,
SLC16A6, DYNC2LI1, FGFR4, CLTC, TOP2B, LOC401052, COX7C, LMF1, VCF2, PTER, NUS1, ATP5PO, ZNF771, MCCD1, PIAS2, CIRSR, TSFM, ZKSCAN3, PCYOX1L, ORC2, RPS15A, MRPS18C, MANEA, SLC35A1, TOE1,
ATP5PF, GABPA, GATM, CGGBP1, ORMDL1, RPL17-C18orf32, FBXL13, CDKL3, B3GALT6, UBL3, LOC100507634, ACVR2A, CCDC152, CPSF3, R3HDM1, OSCP1, RBM34, WDR41, LMO4, RN7SK, JPH3, PPM1H, SLC17A5, KANSL1L, COX5B,
NR1I3, RBBP8, MIR1244-2, HLA-DMB, E2F6, SCOC-AS1, TPGS1, SCAF4, PCF11, NPDC1, CGREF1, MAP2K2, HPF1, PIERCE2, MRM3, GSTA4, ZNF627, SOD1, PARD3, WDR26, RPS23, ZMYM4, SNRNP27, KAT7, RPL14,
SOCS6, CFAP221, SCAF8, SSPOP, LOC81691, ZZZ3, UBE2Q1, CFAP298, NUCKS1, MRPS21, DRC8, UCHL5, DDX23, IQSEC2, TRIM33, UBFD1, FAM171A1, TXNDC12, ZKSCAN2, LOC100507346, CLHC1, SNX4, EGLN1, WAS, LOC284600,
INTS12, MIR4742, FSCN2, ATP8B2, UBE2T, DRAM2, FNDC8, TM2D1, RBM8A, ETFRF1, FAM86EP, SEC11C, ANP32E, RPL15, SLC25A23, BMERB1, RASAL1, TTLL1, FAM171A2, PTP4A3, ZC3H10, WDR5B, PAQR8, AFG1L, BPNT1,
POGLUT1, DCAF13P3, ZNF280D, YAF2, ACOT13, SRRM3, AFG3L1P, FARS2, KRTCAP2, NCOA1, CETN3, HAT1, DNAH10, RC3H1, ARID4B, TBK1, VMO1, ZNF320, FAM168B, RNF146, THAP2, LINC00339, CARF, CBS, SRR,
ASIC3, POMP, FBXO28, ARHGEF6, PRSS27, PHTF1, LOC100131655, IFNAR2, ZNF678, KIF2A, IDNK, CACNA2D2, FGD1, SIRT4, DHRS7B, ST6GAL1, RSL1D1, TNRC6C, TRAM2-AS1, FH, TMEM220, LRTM3, SBK1, WDR48, SLC11A1,
DIMT1, EXOSC9, SNORD68, LRFN1, CNIH3, GTF3A, RNR2, ATP6AP1L, SCIMP, PDIK1L, SNORD118, PI4KB, FAM234A, PALD1, ID2-AS1, ACSBG2, E2F3, HLTF, MFF, ARSB, MFAP3L, FAM89A, WSB2, PSMD14, CCDC92,
TKTL1, SEPHS1, RO60, ZNF557, HS2ST1, RWDD1, MAP3K15, CEBPZ, SPAG17, MTREX, AHCTF1, C4orf46, NDUFAF4, TRIM2, ZMYM2, EGF, KIN, PRPF18, SLC3A1, RAB21, POLR2D, H3-3A, ACP1, MAGEF1, WDR7,
XPOT, ARK2N, ZNF48, NSA2, PBX3, THADA, GLB1L2, CCDC162P, LOC646762, COPS4, SREK1, CNOT2, C6orf120, TAS1R3, RPF2, SMARCAD1, PGAP3, DEDD, FAM20B, ACAA2, EIF4E, LTV1, SPG7, THUMPD1, DOCK11,
OSGEPL1, H2BC18, LDAH, MT-TE, MTIF3, MIR3198-2, DIRAS1, KCTD6, ZC3H15, ZC3H18, ANKRD6, COX6B1, BBS4, LOC100506473, WDR31, LAMTOR5, ILF2, SLC25A33, PIK3C3, STXBP4, UBR3, LOC286437, BTF3L4, SAP30, HSD17B11,
TMEM167A, NKD2, SLC43A1, HNRNPU, SEPHS2, CNNM3, ARL6IP1, TMT1A, ARID2, CPT1A, KCTD20, UROS, WAC, MYO1G, HNRNPC, ARB2A, RAD17, COMMD3, MRPS27, ZNF184, SKIC8, GNPAT, SETDB1, TBC1D16, IL17RB,
HMGCL, SLC25A44, SDE2, SEC61A2, UBIAD1, TNFRSF1B, BICRAL, HSPB1, LARP4, TRIM24, KLHL27, PHYH, ZNF41, GET1, MBTD1, MIR3658, RBMX, COG7, METTL9, H2AZ1, NUP133, SNTB1, GABPB1-IT1, LOC100131347, PPP1R10,
LBR, COP1, CAMK1D, TP53, AKIRIN1, SEPTIN3, CELA2B, MDH2, MTLN, NUP35, AGPAT1, B9D2, CSPG5, TMEM116, PTGR3, NACA, LIN54, UTP11, ZNF880, HDIP1, GTF2H2C, WDFY1, TCEANC2, PHLPP1, LINC01134,
VPS9D1, ANKRD13C, TLN2, NRAS, RUFY1, SNHG5, NPAS1, DCPH1, UQCRB, MPPE1, DET1, TIA1, GINS2, AQP1, APPBP2, BAMBI, CLCN3, HSPD1, SYAP1, UCK2, SEPTIN2, MPV17, APOO, THNSL1, RHOU,
KIF5A, TOR1A, GBA1, LOC100507373, TRAK2, GNG7, AHI1, MT-TW, ZRANB3, HEATR1, PTPN4, FAM8A1, ANAPC10, CEBPZOS, BCAN, MIR4751, GFM1, STX12, PMS1, TMX3, PIGZ, PMF1, RPL13, UBE2V2, PRPH,
PRPF3, NEK2, ITPR1, CALM2, FIG4, PALM, PLRG1, ID2, IARS2, SLC29A4, MTMR7, DPY19L3
